# thromboxane A2 receptor binding

Organism: Macaca mulatta
Source: Gene Ontology annotations
Aspect: molecular function
Evidence codes: IBA biological aspect of ancestor; IEA electronic annotation

Binding to a thromboxane A2 receptor.

Genes annotated directly (1):
- RPGRIP1L (RPGRIP1 like): enables, IBA; IEA

Identifier: GO:0031870
Synonyms: prostanoid TP receptor binding
Parent terms: is a prostanoid receptor binding
